Organism: Homo sapiens
Source: Harmonizome dataset HuGE Navigator Gene-Phenotype Associations
Set type: phenotype
Association: gene-phenotype associations by automated GWAS curation
Measurement: genetic association by text-mining

Genes (12):
KIR3DS1, HLA-A, APOE, CYP26A1, COL9A2, COL9A3, IL6, IL10, HLA-C, BMP4, VDR, HLA-B

Gene list: Spinal Cord Diseases
